Organism: Rattus norvegicus
Source: Gene Ontology annotations
Aspect: biological process
Evidence codes: ISO sequence orthology

Genes annotated directly (2):
- Fgfr1 (Fibroblast growth factor receptor 1): involved in, ISO
- Fgfr2 (fibroblast growth factor receptor 2): involved in, ISO

GO term: fibroblast growth factor receptor signaling pathway involved in orbitofrontal cortex development
The series of molecular signals generated as a consequence of a fibroblast growth factor-type receptor binding to one of its physiological ligands, which contributes to the progression of the orbitofrontal cortex over time from its initial formation until its mature state.
Identifier: GO:0035607
Synonyms: FGF receptor signaling pathway involved in orbitofrontal cortex development; FGFR signaling pathway involved in orbitofrontal cortex development; fibroblast growth factor receptor signalling pathway involved in orbitofrontal cortex development
Parent terms: is a fibroblast growth factor receptor signaling pathway; part of orbitofrontal cortex development
